Relations of Homo sapiens SPACA1 in curated interaction databases, through Pathway Commons

SPACA1 interacts with ACVR1B (BioGRID) [PMID 33961781]; ADCK1 (IntAct/BioGRID) [PMID 26186194, 28514442]; AGPAT4 (IntAct/BioGRID) [PMID 32296183]; ANTXR1 (IntAct/BioGRID) [PMID 26186194, 28514442, 33961781]; AP1M1 (BioGRID) [PMID 26186194]; AP1M2 (BioGRID) [PMID 33961781]; ARFGEF2 (BioGRID) [PMID 26186194]; ARFGEF3 (BioGRID) [PMID 26186194]; ATP2B2 (IntAct/BioGRID) [PMID 26186194, 28514442, 33961781]; ATP5MJ (BioGRID) [PMID 26186194]; ATP6V0B (IntAct/BioGRID) [PMID 32296183]; ATP6V0C (IntAct/BioGRID) [PMID 32296183]; BDH1 (IntAct/BioGRID) [PMID 26186194, 28514442]; BNIP3 (IntAct/BioGRID) [PMID 32296183]; CACNG7 (IntAct/BioGRID) [PMID 32296183]; CD72 (IntAct/BioGRID) [PMID 32296183]; CLDN19 (IntAct/BioGRID) [PMID 32296183]; COMMD2 (BioGRID) [PMID 26186194, 33961781]; COMMD3 (IntAct/BioGRID) [PMID 26186194, 28514442, 33961781]; COMMD4 (BioGRID) [PMID 26186194]; CTXN3 (IntAct/BioGRID) [PMID 32296183]; DAGLB (IntAct/BioGRID) [PMID 26186194, 28514442, 33961781]; DCP2 (IntAct/BioGRID) [PMID 26186194, 28514442, 33961781]; DDR1 (BioGRID) [PMID 33961781]; DENND6A (IntAct/BioGRID) [PMID 26186194, 28514442, 33961781].
SPACA1 interacts with DNAJC19 (IntAct/BioGRID) [PMID 26186194, 28514442, 33961781]; DNM3 (BioGRID) [PMID 26186194]; DTWD1 (IntAct/BioGRID) [PMID 26186194, 28514442]; DYNC2LI1 (BioGRID) [PMID 26186194, 33961781]; ECPAS (IntAct/BioGRID) [PMID 26186194, 28514442, 33961781]; EMP1 (IntAct/BioGRID) [PMID 32296183]; EMP3 (IntAct/BioGRID) [PMID 32296183]; ESYT2 (BioGRID) [PMID 33961781]; FAM171A2 (BioGRID) [PMID 26186194]; FAM234A (BioGRID) [PMID 33961781]; FASTKD3 (IntAct/BioGRID) [PMID 26186194, 28514442, 33961781]; GALNT11 (BioGRID) [PMID 26186194]; GBF1 (IntAct/BioGRID) [PMID 26186194, 28514442, 33961781]; GIMAP5 (IntAct/BioGRID) [PMID 32296183]; GK (BioGRID) [PMID 26186194]; GOLIM4 (IntAct/BioGRID) [PMID 26186194, 28514442, 33961781]; HEATR6 (IntAct/BioGRID) [PMID 26186194, 28514442]; HM13 (BioGRID) [PMID 33961781]; IFNGR1 (BioGRID) [PMID 33961781]; IMPA2 (IntAct/BioGRID) [PMID 26186194, 28514442]; INTS7 (IntAct/BioGRID) [PMID 26186194, 28514442, 33961781]; IPO13 (IntAct/BioGRID) [PMID 26186194, 28514442]; ITGA6 (BioGRID) [PMID 33961781]; ITM2B (BioGRID) [PMID 33961781]; KIAA1586 (IntAct/BioGRID) [PMID 26186194, 28514442, 33961781].
SPACA1 interacts with KIRREL1 (IntAct/BioGRID) [PMID 26186194, 28514442, 33961781]; LMBRD2 (IntAct/BioGRID) [PMID 26186194, 28514442, 33961781]; LRFN1 (IntAct/BioGRID) [PMID 26186194, 28514442, 33961781]; LSMEM2 (IntAct/BioGRID) [PMID 32296183]; LTN1 (BioGRID) [PMID 26186194]; MAD2L2 (IntAct/BioGRID) [PMID 26186194, 28514442, 33961781]; MAP2K7 (IntAct/BioGRID) [PMID 26186194, 28514442, 33961781]; MELK (IntAct/BioGRID) [PMID 26186194, 28514442, 33961781]; MICU2 (IntAct/BioGRID) [PMID 26186194, 28514442, 33961781]; MPZL1 (IntAct/BioGRID) [PMID 26186194, 28514442, 33961781]; MPZL2 (BioGRID) [PMID 33961781]; MTNAP1 (IntAct/BioGRID) [PMID 26186194, 28514442, 33961781]; MTPAP (BioGRID) [PMID 26186194]; NEK4 (IntAct/BioGRID) [PMID 26186194, 28514442, 33961781]; NRSN1 (IntAct/BioGRID) [PMID 32296183]; NSG1 (IntAct/BioGRID) [PMID 32296183]; PAM16 (BioGRID) [PMID 26186194]; PCDH1 (BioGRID) [PMID 33961781]; PLD1 (IntAct/BioGRID) [PMID 26186194, 28514442, 33961781]; PLN (IntAct/BioGRID) [PMID 32296183]; PMP22 (IntAct/BioGRID) [PMID 32296183]; RAD51C (IntAct/BioGRID) [PMID 26186194, 28514442, 33961781]; RIF1 (BioGRID) [PMID 33961781]; RPP38 (BioGRID) [PMID 26186194]; RPRM (IntAct/BioGRID) [PMID 32296183].
SPACA1 interacts with SCARB1 (BioGRID) [PMID 33961781]; SEMA4C (IntAct/BioGRID) [PMID 26186194, 28514442, 33961781]; SERP2 (IntAct/BioGRID) [PMID 32296183]; SERTM1 (IntAct/BioGRID) [PMID 32296183]; SGCG (IntAct/BioGRID) [PMID 32296183]; SIMC1 (BioGRID) [PMID 26186194]; SLC20A1 (BioGRID) [PMID 33961781]; SLC22A18 (IntAct/BioGRID) [PMID 28514442]; SLC25A14 (BioGRID) [PMID 33961781]; SLC25A19 (BioGRID) [PMID 33961781]; SLC25A26 (IntAct/BioGRID) [PMID 26186194, 28514442, 33961781]; SLC25A6 (IntAct/BioGRID) [PMID 28514442]; SLITRK5 (IntAct/BioGRID) [PMID 28514442, 33961781]; SMAGP (IntAct/BioGRID) [PMID 32296183]; SMIM3 (IntAct/BioGRID) [PMID 32296183]; SRR (IntAct/BioGRID) [PMID 28514442]; STARD3 (IntAct/BioGRID) [PMID 26186194, 28514442, 33961781]; STAT1 (BioGRID) [PMID 26186194]; TATDN2 (IntAct/BioGRID) [PMID 26186194, 28514442, 33961781]; TEX101 (IntAct/BioGRID) [PMID 30097533]; THSD7B (IntAct/BioGRID) [PMID 32296183]; TM2D3 (IntAct/BioGRID) [PMID 26186194, 28514442]; TMEM126B (BioGRID) [PMID 26186194]; TMEM140 (IntAct/BioGRID) [PMID 32296183]; TMEM30A (BioGRID) [PMID 33961781].
SPACA1 interacts with TMEM47 (IntAct/BioGRID) [PMID 32296183]; TNFSF9 (BioGRID) [PMID 33961781]; TRO (IntAct/BioGRID) [PMID 26186194, 28514442, 33961781]; TSPAN15 (BioGRID) [PMID 33961781]; TTC21B (IntAct/BioGRID) [PMID 26186194, 28514442, 33961781]; TUBB3 (IntAct/BioGRID) [PMID 26186194, 28514442, 33961781]; TYW1B (IntAct/BioGRID) [PMID 26186194, 28514442, 33961781]; UPK3BL1 (BioGRID) [PMID 26186194]; VPS13B (IntAct/BioGRID) [PMID 26186194, 28514442, 33961781]; VPS52 (IntAct/BioGRID) [PMID 28514442].